IFNA6 (Homo sapiens): relations recorded in curated interaction databases

IFNA6 interacts with DMD (BioGRID) [PMID 16935300]; IFNA1 (IntAct/BioGRID) [PMID 28514442, 33961781]; IFNA13 (IntAct/BioGRID) [PMID 28514442, 33961781]; IFNA14 (IntAct/BioGRID) [PMID 26186194, 28514442, 33961781]; IFNA21 (IntAct/BioGRID) [PMID 28514442, 33961781]; IFNA5 (IntAct/BioGRID) [PMID 26186194, 28514442, 33961781]; MEOX2 (BioGRID) [PMID 32296183]; PPP1CB (IntAct) [PMID 11513739]; SORBS1 (IntAct) [PMID 19116150]; TRAPPC5 (BioGRID) [PMID 33961781]; VGF (BioGRID) [PMID 33961781].
IFNA6 is in a complex with IFNAR1 (IntAct) [PMID 12040185, 14681455, 15561601, 23046138, 30936491]; IFNAR2 (IntAct) [PMID 12040185, 14681455, 15561601, 23046138, 30936491]; JAK1 (IntAct) [PMID 12040185, 14681455, 15561601, 23046138, 30936491]; TYK2 (IntAct) [PMID 12040185, 14681455, 15561601, 23046138, 30936491].